Disease: middle lobe syndrome
Species: Xenopus tropicalis
Database: Alliance of Genome Resources disease annotations
Description: A lung disease that is defined as a recurrent or chronic collapse of the right middle lobe, right upper lobe or lingula of the lung. It is caused by endobronchial tumour, granulomatous infections, lymphadenopathy, foreign bodies, endobronchial silicotic nodules, inspissated mucus associated with cystic fibrosis or inflammation as a result of an infection.
Identifier: DOID:2810
Synonyms: Brock's syndrome; Brocks Syndrome; Brock Syndrome; middle lobe syndromes
Parent terms: is a syndrome; is a lung disease; is a Pulmonary Atelectasis
Evidence codes: IEA electronic annotation

Associated genes (1):
- sall1 (spalt-like transcription factor 1): implicated via orthology, IEA based on SALL1 (Hsa)
